Relations of Homo sapiens MYO1C in MSigDB transcription factor motif sets, through Pathway Commons

MYO1C has its expression controlled by CEBPA; CEBPB; ELF1; ETS2; GATA1; GATA6; GFI1; HOXA9; KLF12; MAFG; MEIS1; MIF; NFE2L1; PAX4; POU1F1; REPIN1; RFX1; SP1; SPZ1; TFAP4; VSX1.